Organism: Gallus gallus
Source: miEAA, miRBase Chromosomes mature

microRNAs (2):
gga-miR-7442-3p, gga-miR-7442-5p

microRNA set: AADN04014272.1
